# lipoprotein lipase activator activity

Organism: Sus scrofa
Source: Gene Ontology annotations
Aspect: molecular function
Evidence codes: IEA electronic annotation

Binds to and increases the activity of a lipoprotein lipase, an enzyme that catalyzes of the hydrolysis of a lipid within a lipoprotein.

Genes annotated directly (3):
- APOA5 (apolipoprotein A5): enables, IEA
- APOH (apolipoprotein H): enables, IEA
- GPIHBP1 (glycosylphosphatidylinositol anchored high density lipoprotein binding protein 1): enables, IEA

Identifier: GO:0060230
Parent terms: is a lipase activator activity
